# ribonuclease P activity (GO:0004526)

Organism: Mus musculus
Source: miEAA, GO Annotations indirect mature

microRNAs (13):
- mmu-miR-137-3p
- mmu-miR-21a-5p
- mmu-miR-329-3p
- mmu-miR-362-3p
- mmu-miR-369-3p
- mmu-miR-374b-5p
- mmu-miR-466i-3p
- mmu-miR-5101
- mmu-miR-5116
- mmu-miR-5123
- mmu-miR-5128
- mmu-miR-590-5p
- mmu-miR-703
